GO term: nitric oxide dioxygenase [NAD(P)H] activity
Species: Candida albicans SC5314
Database: Gene Ontology annotations
Description: Catalysis of the reaction: 2 NO + 2 O2 + NAD(P)H + H+ = 2 nitrate + NAD(P)+.
Identifier: GO:0008941
Parent terms: is a oxidoreductase activity, acting on paired donors, with incorporation or reduction of molecular oxygen, NAD(P)H as one donor, and incorporation of two atoms of oxygen into one donor
Aspect: molecular function
Evidence codes: IBA biological aspect of ancestor; IMP mutant phenotype; ISS sequence or structural similarity

Genes annotated directly (5):
- YHB5 (Yhb5p): enables, ISS PMID:15189992; IBA
- CAALFM_C103870CA (uncharacterized protein): enables, IBA
- YHB1 (Yhb1p): enables, IMP PMID:15189992; ISS PMID:15189992; IBA
- YHB4 (Yhb4p): enables, ISS PMID:15189992; IBA
- CAALFM_C202230CA (uncharacterized protein): enables, IBA
